Organism: Mus musculus
Source: miEAA, miRTarBase mature

microRNAs (14):
mmu-miR-450b-5p, mmu-miR-92b-3p, mmu-miR-466k, mmu-miR-466l-5p, mmu-miR-669h-5p, mmu-miR-367-3p, mmu-miR-92a-3p, mmu-miR-363-3p, mmu-miR-466d-5p, mmu-miR-466i-5p, mmu-miR-682, mmu-miR-124-3p, mmu-miR-32-5p, mmu-miR-25-3p

microRNA set: Stk10
